HMG20B (Homo sapiens): relations recorded in curated interaction databases

HMG20B interacts with APP (BioGRID) [PMID 21832049]; AR (IntAct/BioGRID) [PMID 33640491]; ATN1 (IntAct) [PMID 32814053]; BRCA2 (IntAct/BioGRID/HPRD) [PMID 11207365, 12032298, 21399666, 25486196]; C14orf119 (IntAct/BioGRID) [PMID 32296183]; CCDC102B (IntAct/BioGRID) [PMID 25416956, 32296183]; CCDC136 (IntAct/BioGRID) [PMID 25416956, 32296183]; CCDC85B (IntAct/BioGRID/HPRD) [PMID 16189514]; CHD3 (BioGRID) [PMID 35831314]; CHD4 (BioGRID/HPRD) [PMID 12493763, 35831314]; CHERP (BioGRID) [PMID 35831314]; CRYAA (IntAct/BioGRID) [PMID 32814053, 33961781]; DDX46 (BioGRID) [PMID 35831314]; DHX15 (BioGRID) [PMID 35831314]; E2F6 (BioGRID) [PMID 23082233]; EEF1A1 (HPRD) [PMID 2556394]; EEF1B2 (HPRD) [PMID 2556394]; EEF1D (HPRD) [PMID 2556394, 8294461]; ENG (IntAct/BioGRID) [PMID 31540324]; ERP29 (IntAct/BioGRID) [PMID 32296183]; ESR1 (IntAct/BioGRID) [PMID 31527615]; FBLN5 (HPRD) [PMID 12032298, 12493763, 15325272]; FBXO7 (BioGRID) [PMID 27503909]; FEV (IntAct/BioGRID) [PMID 35140242]; FHL2 (BioGRID) [PMID 33961781].
HMG20B interacts with FOXQ1 (IntAct/BioGRID) [PMID 35140242]; GATA2 (IntAct/BioGRID) [PMID 35140242]; GCM1 (IntAct/BioGRID) [PMID 35140242]; GFM1 (HPRD) [PMID 2556394]; GRHL1 (IntAct) [PMID 35013237]; GSE1 (IntAct/BioGRID) [PMID 26186194, 28514442, 33961781, 35831314]; GTF2I (BioGRID/HPRD) [PMID 12493763, 35831314]; H4C1 (BioGRID) [PMID 30804502]; H4C11 (BioGRID) [PMID 30804502]; H4C12 (BioGRID) [PMID 30804502]; H4C13 (BioGRID) [PMID 30804502]; H4C14 (BioGRID) [PMID 30804502]; H4C15 (BioGRID) [PMID 30804502]; H4C16 (BioGRID) [PMID 30804502]; H4C2 (BioGRID) [PMID 30804502]; H4C3 (BioGRID) [PMID 30804502]; H4C4 (BioGRID) [PMID 30804502]; H4C5 (BioGRID) [PMID 30804502]; H4C6 (BioGRID) [PMID 30804502]; H4C8 (BioGRID) [PMID 30804502]; H4C9 (BioGRID) [PMID 30804502]; HDAC1 (IntAct/BioGRID/HPRD) [PMID 12032298, 21258344, 23752268, 26186194, 26496610, 28514442 and 4 more]; HDAC2 (IntAct/BioGRID/HPRD) [PMID 12032298, 12493763, 21258344, 23752268, 26186194, 28514442 and 3 more]; HMG20A (IntAct/BioGRID) [PMID 22570500, 26186194, 26496610, 28514442, 32296183, 33961781 and 1 more]; HNF1B (IntAct/BioGRID) [PMID 35140242].
HMG20B interacts with HNF4A (IntAct/BioGRID) [PMID 35140242]; HNRNPL (IntAct/BioGRID/HPRD) [PMID 16169070]; HSPA1A (BioGRID) [PMID 35831314]; HSPA1B (BioGRID) [PMID 35831314]; HSPA7 (BioGRID) [PMID 35831314]; HSPD1 (BioGRID) [PMID 35831314]; HTR4 (HPRD) [PMID 12493763]; HTT (IntAct) [PMID 32814053]; KDM1A (IntAct/BioGRID/HPRD) [PMID 12032298, 12493763, 16079794, 16140033, 21258344, 26186194 and 4 more]; KIF4A (BioGRID/HPRD) [PMID 12809554]; KLK6 (IntAct) [PMID 32814053]; KRT15 (IntAct/BioGRID) [PMID 25416956]; KRT38 (IntAct/BioGRID) [PMID 25416956, 29892012]; LHFPL4 (BioGRID) [PMID 33961781]; LLGL2 (IntAct/BioGRID) [PMID 28514442]; MID1 (BioGRID) [PMID 28760657]; MTA1 (BioGRID/HPRD) [PMID 12493763, 35831314]; MTA2 (BioGRID/HPRD) [PMID 12493763, 35831314]; MTA3 (BioGRID) [PMID 21258344]; NFIB (IntAct/BioGRID) [PMID 35140242]; NKX3-1 (BioGRID) [PMID 18816836]; NUTF2 (IntAct/BioGRID) [PMID 32296183]; OVOL2 (BioGRID) [PMID 33961781]; PAX2 (IntAct/BioGRID) [PMID 35140242]; PAX6 (IntAct/BioGRID) [PMID 35140242].
HMG20B interacts with PAX7 (IntAct/BioGRID) [PMID 35140242]; PAX8 (IntAct/BioGRID) [PMID 35140242]; PAX9 (IntAct/BioGRID) [PMID 35140242]; PHF21A (IntAct/BioGRID) [PMID 12032298, 15325272, 26186194, 28514442, 33961781, 34709266]; PHF5A (BioGRID) [PMID 35831314]; PIAS2 (IntAct/BioGRID) [PMID 32296183]; POLR3H (BioGRID) [PMID 22939629]; PPP1R13B (IntAct/BioGRID) [PMID 32296183]; PRDM1 (IntAct/BioGRID) [PMID 35140242]; PUF60 (BioGRID) [PMID 35831314]; RANBP9 (BioGRID) [PMID 34383978, 35833506]; RBBP4 (BioGRID/HPRD) [PMID 12493763, 35831314]; RBBP7 (BioGRID/HPRD) [PMID 12493763, 35831314]; RBM17 (BioGRID) [PMID 35831314]; RBPJ (IntAct/BioGRID) [PMID 25609649, 36129980]; RCOR1 (IntAct/BioGRID/HPRD) [PMID 12032298, 12493763, 26186194, 28514442, 33961781, 34709266 and 1 more]; RCOR2 (IntAct/BioGRID) [PMID 26186194, 28514442, 33961781]; RCOR3 (IntAct/BioGRID) [PMID 26186194, 28514442, 33961781, 35831314]; RNF113A (BioGRID) [PMID 35819319]; RREB1 (BioGRID) [PMID 35831314]; RYBP (IntAct) [PMID 34316702]; S100A6 (BioGRID) [PMID 33961781]; SF3A1 (BioGRID) [PMID 35831314]; SF3A2 (BioGRID) [PMID 12234937, 35831314]; SF3A3 (BioGRID) [PMID 35831314].
HMG20B interacts with SF3B1 (BioGRID) [PMID 35831314]; SF3B2 (BioGRID) [PMID 35831314]; SF3B3 (BioGRID) [PMID 35831314]; SF3B4 (BioGRID) [PMID 35831314]; SF3B5 (BioGRID) [PMID 35831314]; SF3B6 (BioGRID) [PMID 35831314]; SIN3A (BioGRID/HPRD) [PMID 12493763, 35831314]; SMNDC1 (BioGRID) [PMID 35831314]; SNAI1 (IntAct/BioGRID) [PMID 26186194, 28514442, 33961781]; SNAPC5 (IntAct/BioGRID) [PMID 32296183]; SNRNP35 (HPRD) [PMID 12493763]; SNRPA1 (BioGRID) [PMID 35831314]; SNRPB (BioGRID) [PMID 35831314]; SNRPB2 (BioGRID) [PMID 35831314]; SNRPD1 (BioGRID) [PMID 35831314]; SNRPD2 (BioGRID) [PMID 35831314]; SNRPD3 (BioGRID) [PMID 35831314]; SNRPE (BioGRID) [PMID 35831314]; SNX27 (BioGRID) [PMID 34315543]; SOX5 (IntAct/BioGRID) [PMID 35140242]; SOX6 (IntAct/BioGRID) [PMID 35140242]; SP7 (IntAct/BioGRID) [PMID 35140242]; SPRED1 (IntAct) [PMID 32814053]; SRSF1 (BioGRID) [PMID 35831314]; SYCE1 (IntAct/BioGRID) [PMID 25416956].
HMG20B interacts with TACC2 (IntAct/BioGRID/HPRD) [PMID 16169070]; TBR1 (IntAct/BioGRID) [PMID 35140242]; TBXT (IntAct/BioGRID) [PMID 35140242]; TFIP11 (IntAct/BioGRID) [PMID 25416956]; TLX2 (IntAct/BioGRID) [PMID 35140242]; TRAF1 (IntAct/BioGRID) [PMID 21516116]; TSC1 (IntAct) [PMID 32814053]; U2AF2 (BioGRID) [PMID 35831314]; U2SURP (BioGRID) [PMID 35831314]; USHBP1 (IntAct/BioGRID) [PMID 32296183]; USP15 (BioGRID) [PMID 22939629]; VIM (IntAct/BioGRID/HPRD) [PMID 16169070, 22939629]; WAC (BioGRID) [PMID 32296183]; XPO1 (BioGRID) [PMID 26673895]; ZMYM2 (BioGRID/HPRD) [PMID 12493763, 35831314]; ZMYM3 (BioGRID/HPRD) [PMID 12493763, 35831314]; ZMYND8 (BioGRID) [PMID 31753913]; ZNF217 (BioGRID) [PMID 35831314].
HMG20B is in a complex with BRCA2 (CORUM) [PMID 11207365]; CHD3 (CORUM) [PMID 12493763]; CHD4 (CORUM) [PMID 12493763]; CHERP (CORUM) [PMID 12234937]; CTBP1 (CORUM) [PMID 16140033]; DDX46 (CORUM) [PMID 12234937]; DHX15 (CORUM) [PMID 12234937]; DNAJC8 (CORUM) [PMID 12234937]; GSE1 (CORUM) [PMID 12493763, 16079794]; GTF2I (CORUM) [PMID 12493763]; HDAC1 (CORUM) [PMID 11171972, 11207365, 12032298, 12493763, 16079794, 16140033]; HDAC2 (CORUM) [PMID 11171972, 11207365, 12032298, 12493763, 16079794]; HMG20A (CORUM) [PMID 16140033]; HSPA1A (CORUM) [PMID 16140033]; HSPA1B (CORUM) [PMID 16140033]; HSPD1 (CORUM) [PMID 12234937]; KDM1A (CORUM) [PMID 11171972, 11207365, 12032298, 12493763, 16079794, 16140033]; MTA1 (CORUM) [PMID 12493763]; MTA2 (CORUM) [PMID 12493763]; PHF21A (CORUM) [PMID 11171972, 11207365, 12032298, 12493763, 16079794, 16140033]; PHF21B (CORUM) [PMID 16140033]; PHF5A (CORUM) [PMID 12234937]; PUF60 (CORUM) [PMID 12234937]; RBBP4 (CORUM) [PMID 12493763]; RBBP7 (CORUM) [PMID 12493763].
HMG20B is in a complex with RBM17 (CORUM) [PMID 12234937]; RCOR1 (CORUM) [PMID 11171972, 11207365, 12032298, 12493763, 16079794, 16140033]; RCOR3 (CORUM) [PMID 16140033]; RREB1 (CORUM) [PMID 16140033]; SF3A1 (CORUM) [PMID 12234937]; SF3A2 (CORUM) [PMID 12234937]; SF3A3 (CORUM) [PMID 12234937]; SF3B1 (CORUM) [PMID 12234937]; SF3B2 (CORUM) [PMID 12234937]; SF3B3 (CORUM) [PMID 12234937]; SF3B4 (CORUM) [PMID 12234937]; SF3B5 (CORUM) [PMID 12234937]; SF3B6 (CORUM) [PMID 12234937]; SIN3A (CORUM) [PMID 12493763]; SMNDC1 (CORUM) [PMID 12234937]; SNRPA1 (CORUM) [PMID 12234937]; SNRPB (CORUM) [PMID 12234937]; SNRPB2 (CORUM) [PMID 12234937]; SNRPD1 (CORUM) [PMID 12234937]; SNRPD2 (CORUM) [PMID 12234937]; SNRPD3 (CORUM) [PMID 12234937]; SNRPE (CORUM) [PMID 12234937]; SNRPF (CORUM) [PMID 12234937]; SNRPG (CORUM) [PMID 12234937]; SRSF1 (CORUM) [PMID 12234937].
HMG20B is in a complex with TRAP1 (CORUM) [PMID 12234937]; U2AF1 (CORUM) [PMID 12234937]; U2AF2 (CORUM) [PMID 12234937]; U2SURP (CORUM) [PMID 12234937]; ZMYM2 (CORUM) [PMID 12493763, 16079794, 16140033]; ZMYM3 (CORUM) [PMID 12493763]; ZNF217 (CORUM) [PMID 11171972, 12493763, 16079794, 16140033]; ZNF516 (CORUM) [PMID 16079794].